Organism: Rattus norvegicus
Source: Gene Ontology annotations
Aspect: biological process
Evidence codes: IBA biological aspect of ancestor; IEA electronic annotation; ISO sequence orthology; ISS sequence or structural similarity

Genes annotated directly (6):
- Arhgap24 (Rho GTPase activating protein 24): acts upstream of or within, ISO | involved in, IBA
- Tacstd2 (tumor-associated calcium signal transducer 2): involved in, ISS; ISO
- Evl (Enah/Vasp-like): involved in, ISO
- Kank1 (KN motif and ankyrin repeat domains 1): involved in, ISO
- Pfn2 (profilin 2): involved in, IEA; ISO
- Stap1 (signal transducing adaptor family member 1): involved in, ISO

GO term: negative regulation of ruffle assembly
Any process that stops, prevents or reduces the frequency, rate or extent of ruffle assembly.
Identifier: GO:1900028
Synonyms: down regulation of membrane ruffle formation; down regulation of membrane ruffling; negative regulation of membrane ruffle formation; negative regulation of membrane ruffling
Parent terms: is a negative regulation of plasma membrane bounded cell projection assembly; is a regulation of ruffle assembly
Regulates: negatively regulates ruffle assembly
